Organism: Xenopus laevis
Source: Gene Ontology annotations
Aspect: biological process
Evidence codes: IEA electronic annotation

Genes annotated directly (2):
- serpine2.S (serpin peptidase inhibitor, clade E (nexin, plasminogen activator inhibitor type 1), member 2 S homeolog): acts upstream of or within, IEA
- serpine2.L (serpin peptidase inhibitor, clade E (nexin, plasminogen activator inhibitor type 1), member 2 L homeolog): acts upstream of or within, IEA

GO term: secretory granule organization
A process that is carried out at the cellular level which results in the assembly, arrangement of constituent parts, or disassembly of a secretory granule. A secretory granule is a small subcellular vesicle, surrounded by a membrane, that is formed from the Golgi apparatus and contains a highly concentrated protein destined for secretion.
Identifier: GO:0033363
Synonyms: secretory granule organisation
Parent terms: is a vesicle organization; part of endomembrane system organization
